# mitochondrial respiratory chain complex assembly

Organism: Aspergillus nidulans FGSC A4
Source: Gene Ontology annotations
Aspect: biological process
Evidence codes: IBA biological aspect of ancestor

The aggregation, arrangement and bonding together of a set of components to form a mitochondrial respiratory chain complex or between respiratory chain complexes to form high-order structures.

Genes annotated directly (1):
- cox23: involved in, IBA

Further genes annotated to more specific terms (42):
AN2103, ANIA_00043, ANIA_01066, ANIA_01149, ANIA_01230, ANIA_01936, ANIA_03068, ANIA_03131, ANIA_03758, ANIA_04164, ANIA_04300, ANIA_04307, ANIA_04388, ANIA_04753, ANIA_04842, ANIA_04863, ANIA_04918, ANIA_05008, ANIA_05724, ANIA_05813, ANIA_06041, ANIA_06297, ANIA_06397, ANIA_06593, ANIA_07497,
ANIA_07525, ANIA_07549, ANIA_09062, ANIA_09065, ANIA_10178, ANIA_10525, ANIA_10569, ANIA_10609, ANIA_10717, ANIA_11175, ANIA_11304, atp23, cbp4, cox16, cox5b, MZM1, rcf1

Identifier: GO:0033108
Parent terms: is a protein-containing complex assembly; part of mitochondrion organization
Child terms with annotated genes: mitochondrial respiratory chain complex I assembly (9); mitochondrial proton-transporting ATP synthase complex assembly (4); mitochondrial respiratory chain complex IV assembly (16); mitochondrial respiratory chain complex III assembly (8); mitochondrial respiratory chain complex II assembly (4); mitochondrial respirasome assembly (1)
